Gene set: PMC2939609__F3
Species: Homo sapiens
Database: Harmonizome dataset PFOCR Pathway Figure Associations 2024
Description: Molecular interactomes and sub-networks associated with tumor cell susceptibility to arsenic trioxide (Pathway Figure Optical Character Recognition, )
Study: PMC2939609
Link: https://pfocr.wikipathways.org/figures/PMC2939609__F3.html
Set type: pathway
Association: protein-pathway associations extracted from figures in published literature
Measurement: association by literature curation

Genes (28):
- ID1 (inhibitor of DNA binding 1)
- PLEKHO1 (pleckstrin homology domain containing O1)
- KLF4 (KLF transcription factor 4)
- E2F3 (E2F transcription factor 3)
- PPARG (peroxisome proliferator activated receptor gamma)
- IFI16 (interferon gamma inducible protein 16)
- GRB7 (growth factor receptor bound protein 7)
- AMFR (autocrine motility factor receptor)
- VAV2 (vav guanine nucleotide exchange factor 2)
- FLNB (filamin B)
- ARID1A (AT-rich interaction domain 1A)
- HTATIP2 (HIV-1 Tat interactive protein 2)
- MTF2 (metal response element binding transcription factor 2)
- SDC1 (syndecan 1)
- NASP (nuclear autoantigenic sperm protein)
- GLI2 (GLI family zinc finger 2)
- NOL3 (nucleolar protein 3)
- HMGN2 (high mobility group nucleosomal binding domain 2)
- TXNRD1 (thioredoxin reductase 1)
- LPAR2 (lysophosphatidic acid receptor 2)
- G6PD (glucose-6-phosphate dehydrogenase)
- ARID2 (AT-rich interaction domain 2)
- LAMC2 (laminin subunit gamma 2)
- STMN1 (stathmin 1)
- IRF6 (interferon regulatory factor 6)
- MSX2 (msh homeobox 2)
- CTBP2 (C-terminal binding protein 2)
- TPD52L1 (TPD52 like 1)
